Gene list: PMC6970631 F1
Species: Homo sapiens
Database: Enrichr library PFOCR Pathways 2023
Study: PMC6970631
Set type: genes read from a pathway figure of a published paper
Resource: https://pfocr.wikipathways.org/

Genes (9):
NOTCH3 DLL3 NOTCH4 NOTCH1 APC DLL4 GSK3B DLL1 NOTCH2
